Gene set: SYSTEMISING
Species: Homo sapiens
Database: Enrichr library GWAS Catalog 2025
Set type: genes mapped to variants associated with a trait
Resource: https://www.ebi.ac.uk/gwas

Genes (13):
- RBFOX1 (RNA binding fox-1 homolog 1)
- ORMDL3 (ORMDL sphingolipid biosynthesis regulator 3)
- NBAS (NBAS subunit of NRZ tethering complex)
- TSHZ3 (teashirt zinc finger homeobox 3)
- FUT8 (fucosyltransferase 8)
- PIK3CD (phosphatidylinositol-4,5-bisphosphate 3-kinase catalytic subunit delta)
- CEP170 (centrosomal protein 170)
- MAP3K8 (mitogen-activated protein kinase kinase kinase 8)
- ASB3 (ankyrin repeat and SOCS box containing 3)
- FATE1 (fetal and adult testis expressed 1)
- DSCAM (DS cell adhesion molecule)
- ZNF223 (zinc finger protein 223)
- LSAMP (limbic system associated membrane protein)
